# transmedullary Y neuron TmY15

Organism: Drosophila melanogaster
Source: Alliance of Genome Resources curated wild-type expression

Transmedullary Y neuron that arborizes in multiple layers of the medulla. In layer M10, it spans more than 10 columns and its branches do not show obvious columnar subdivisions. It also arborizes in the lobula and lobula plate. It is GABAergic.

Genes expressed here (1):
- DIP-delta (Dpr-interacting protein delta): (adult stage, in situ reporter) PMID:30467080

Identifier: FBbt:00048246
Synonyms: TmY15
Parent terms: is a transmedullary Y neuron; is a adult GABAergic neuron
